# Thiocitrulline

Organism: Homo sapiens
Source: DSigDB
Evidence: PubChem bioassay activity

Targets (3):
- ALDH1A1 (aldehyde dehydrogenase 1 family member A1): Potency 2.5119 uM
- EHMT2 (euchromatic histone lysine methyltransferase 2): Potency 8.9125 uM
- MPHOSPH8 (M-phase phosphoprotein 8): Potency 19.9526 uM
